# SG_3 iModulon

Organism: Bacillus subtilis 168
Source: iModulonDB, dataset modulome
Method: independent component analysis of an RNA expression compendium
Expression variance explained: 0.11%

Member genes:
- yacP (BSU_00970): A site endoribonuclease [Function unknown]
- sigH (BSU_00980): [SW|RNA polymerase] [SW|sigma factor] SigH [Transcription]
- bmrC (BSU_09710): multidrug [SW|ABC transporter ](ATP-binding protein) [Defense mechanisms]
- bmrD (BSU_09720): multidrug [SW|ABC transporter ](ATP-binding protein)
- yqjD (BSU_23920): propionyl-CoA carboxylase [Lipid transport and metabolism]
- BSU_27185: hypothetical protein
- yrzI (BSU_27190): unknown

Category: Single Gene
